GO term: mCRD-mediated mRNA stability complex
Species: Homo sapiens
Database: Gene Ontology annotations
Description: A protein complex that binds to, and promotes stabilization of, mRNA molecules containing the major coding region instability determinant (mCRD) by bridging the mCRD domain and the poly(A) tail of the mRNA. In human, it consists of CSDE1, HNRPD, PABPC1, PAIP1 and SYNCRIP.
Identifier: GO:0106002
Synonyms: major coding region determinant of instability-mediated mRNA stability complex; major coding region instability determinant-mediated mRNA stability complex; major coding region instability determinant-poly(A)-bridging complex; major coding-region determinant of instability - poly(A) tail-bridging complex; mCRD-poly(A)-bridging complex
Parent terms: is a protein-containing complex; part of cytosol
Aspect: cellular component
Evidence codes: IBA biological aspect of ancestor; IPI physical interaction

Genes annotated directly (5):
- CSDE1 (cold shock domain containing E1): part of, IPI PMID:11051545; IBA
- HNRNPD (heterogeneous nuclear ribonucleoprotein D): part of, IPI PMID:11051545
- PABPC1 (poly(A) binding protein cytoplasmic 1): part of, IPI PMID:11051545
- PAIP1 (poly(A) binding protein interacting protein 1): part of, IPI PMID:11051545
- SYNCRIP (synaptotagmin binding cytoplasmic RNA interacting protein): part of, IPI PMID:11051545
